TFAP2B (transcription factor AP-2 beta)
Homo sapiens, ChEA3 tissue library, other lower GI

Content: genes co-expressed with the factor in samples of this tissue

Co-expressed genes (300):
RP11-252O18.3, AC079355.1, RP11-613F7.1, SPDYE13, S100A11P1, DDX10P2, RP11-166B14.1, KRT16P3, RP11-395L14.13, H2BC27P, RP3-509I19.1, BRD9P2, RPS12P23, DUSP8P1, SLC45A2, RPS27P15, ABBA01000934.1, RP11-159H10.1, VCY, VCY1B, LLFOS-48D6.2, KRT18P41, AC005077.7, ARL14EPL, TRMT112P6,
OR7E91P, CSF2, FRMD8P1, HSP90B3P, CROCCP5, RP11-1110J8.1, CTC-398G3.1, RP5-1049N15.2, RP11-562A8.1, BMS1P15, RP11-430K21.2, CCT5P2, RAB5CP1, CCNB3, RP4-669P10.19, KLK12, PADI1, LCN1, CYP3A7-CYP3A51P, AVPR2, POLR3DP1, RP11-956A19.1, RP11-320A16.1, CCNJP2, RHOXF2,
CNOT6LP1, CSAG2, RP11-98L5.4, AC098831.4, CICP24, AC098826.4, KRT19P1, RP11-511H9.3, AC092066.6, SACK1H, NUCKS1P1, RPL12P32, CTA-85E5.7, RP4-728D4.3, GPR152, DUSP5P1, H2BC19P, EXD1, ANXA2P2, BTF3P2, RP11-582E3.4, RPL23AP24, RPL5P15, CRYBB3, GPR39,
C17orf100, RPL35AP35, C12orf56, RPS4XP2, AC008753.3, DUSP8P2, GAPDHP27, KRT8P20, NOX5, RPSAP46, BCL2L10, C1orf141, ARL5C, RPSAP61, MTND2P38, GS1-393G12.13, RP11-766H1.1, RBP4, A4GALT, PANX2, KRT31, RPL21P1, BSND, TP53TG5, IQCF1,
SHLD2P3, TEX101, PPP1R26P1, RPSAP16, ORM2, IZUMO4, KRT18P37, SRGAP1, ACTG1P20, CTD-2186M15.1, ARX, SRP9P1, RP11-794P6.2, IL5, LEP, CEP131, AC010886.2, NOTO, TSPAN19, ABCA3, CAPN8, CHIA, RP4-814D15.1, AOX3P, XRCC6P1,
XCL1, STARD6, RP11-101O6.2, GAST, HMGB1P11, SLC4A2, BATF, ZNF829, ATP1B4, PLD4, LBP, HAS3, RP11-24B13.2, PRR13P2, SBSN, MAL, RPS3AP12, ANKRD13D, CHCHD2P6, TUSC2, KLK10, RP11-193H5.7, LLNLF-187D8.1, RPL3P13, MTATP6P1,
G0S2, PAEP, TARM1, HOGA1, TRNP1, WFDC3, RP13-638C3.6, CLDN14, AQP6, LIME1, ATF4P3, AC114812.5, AC007040.11, LENG9, TDRD5, ADGRF2P, RP11-81A1.3, FSCN2, FITM1, TXNDC11, FA2H, CTD-2568A17.1, SLC7A13, RPS4XP8, BHLHA15,
AL049794.1, LHB, CCDC116, BSPRY, MYL6P3, TUBB8P8, SHISAL2B, GRID2IP, M1AP, MTCO1P6, RP11-492D6.3, RGS14, PLEKHB1, SPATA4, HABP2, DMTN, TTC39A, CXCL14, DPYSL5, CDH16, UQCRHP4, TMPRSS13, PCDH11Y, RPL29P25, MSLN,
SP5, PRR18, TRIM55, ANKS1B, RP11-274B21.3, CDA, DUSP18, CSAG3, PDZK1IP1, SLC27A4, GPR12, KRT7, DAW1, MLKL, P2RY11, RP11-462L8.2, CTAGE3P, RP11-564A8.4, DEFB4B, FAM86B2, CLUH, AC008074.1, IGHVII-28-2, KRT8P37, DNAH10,
PROC, HOXD1, RP11-34P13.15, LYPD3, CLEC18A, RP11-290H9.2, UBBP1, MTND4P30, CFAP141, MPST, MTND2P12, VSIG2, NT5C, PEX5L, IMPA2, AC008592.3, RP1-159A19.3, UPP1, C1orf146, HOOK2, CTB-70D19.1, EDN1, METTL25B, CST6, THBD,
CTXN1, APOBEC2, MT1H, ALG1L9P, SIGLEC15, GPRC5C, SCNN1G, GALR2, SHANK2, DCDC2B, RTKN, HTR3B, GAL3ST1, ZNF530, RP11-1016B18.1, FAHD1, POLR3GP1, KRT15, MMAB, F12, PARD6A, RP11-400G3.3, RP11-452G18.2, KLF2P4, CPTP,
ATG9A, MANSC1, ARPC1B, ANGPTL3, BNIPL, DNAJB2, DNAJC5B, DHX58, RP5-928E24.4, ADAMTSL2, USP42, SERPIND1, RELL2, NEK8, KIF12, BCAM, RNF43, RAMACL, CTD-2545G14.7, C7orf57, CTB-95D12.1, CYP4Z1, AOX2P, FMO3, LINC03042
